Organism: Homo sapiens
Source: KEA3, PIPs library
Content: binding partners predicted by PIPs

Interacting proteins (16):
CALM2, CDK4, CRKL, CSNK2A1, FYN, GRAP, MBD3, NFKBIA, PABPC1, PCNA, RELB, SP1, STAT5A, STAT5B, SYK, TYK2

Kinase: MAP3K8 (mitogen-activated protein kinase kinase kinase 8)
